Organism: Saccharomyces cerevisiae S288C
Source: Gene Ontology annotations
Aspect: molecular function
Evidence codes: IEA electronic annotation

Genes annotated directly (1):
- FRE8: enables, IEA

GO term: ferric-chelate reductase (NADH) activity
Catalysis of the reaction: 2 a Fe(II)-siderophore + NAD+ + H+ = 2 a Fe(III)-siderophore + NADH.
Identifier: GO:0140618
Synonyms: NADH:Fe(3+) oxidoreductase activity; NADH:Fe3+ oxidoreductase activity
Parent terms: is a ferric-chelate reductase activity
